5'-3' DNA exonuclease activity
Homo sapiens, Harmonizome dataset GO Molecular Function Annotations 2025

Link: http://amigo.geneontology.org/amigo/term/GO:0035312
Set type: molecular function
Association: gene-molecular function associations from curated gene annotations
Measurement: association by literature curation

Genes (9):
- DCLRE1A (DNA cross-link repair 1A)
- EXO1 (exonuclease 1)
- PLD3 (phospholipase D family member 3)
- EXO5 (exonuclease 5)
- MGME1 (mitochondrial genome maintenance exonuclease 1)
- APTX (aprataxin)
- DCLRE1B (DNA cross-link repair 1B)
- DCLRE1C (DNA cross-link repair 1C)
- PLD4 (phospholipase D family member 4)
